GO term: phosphatidate cytidylyltransferase activity
Species: Rattus norvegicus
Database: Gene Ontology annotations
Description: Catalysis of the reaction: CTP + phosphatidate = diphosphate + CDP-diacylglycerol.
Identifier: GO:0004605
Synonyms: CDP-diacylglycerol synthase activity; CDP-diglyceride diphosphorylase activity; CDP-diglyceride pyrophosphorylase activity; CDP-diglyceride synthase activity
Parent terms: is a cytidylyltransferase activity
Aspect: molecular function
Evidence codes: EXP inferred from experiment; IBA biological aspect of ancestor; IDA direct assay; IEA electronic annotation; ISO sequence orthology; ISS sequence or structural similarity

Genes annotated directly (3):
- Cds1 (CDP-diacylglycerol synthase 1): enables, IDA PMID:29253589; IDA PMID:30862571; EXP PMID:9083091; IDA PMID:9345289; 3 more
- Cds2 (CDP-diacylglycerol synthase 2): enables, IDA PMID:29253589; IEA; ISS; IBA; 1 more
- Tamm41 (TAM41 mitochondrial translocator assembly and maintenance homolog): enables, IDA PMID:29253589; IEA; IBA
